GOMF_LIPID_BINDING
Mus musculus, MSigDB 2026.2.Mm, GO molecular function

lipid binding

Exact source: GO:0008289

Members (798):
Bpifc, Thbs1, Tlr6, Tlr2, Abca4, Pla2g2f, Pla2g4d, Shbg, Ear2, Gabarap, Anxa4, Rabggtb, Cidec, Pitpna, Ophn1, Atp8b1, Sptbn1, Trpm3, Nrgn, Hck, Nlrp3, Epn1, Pfn2, Wdr45, Chmp3,
Inpp4b, Mbp, Lbp, Apol9a, Apol11b, Bin2, Timd5, Serpina5, Anxa5, Myo10, Cpne6, Dennd1a, Psma1, Wdfy3, Pla2g4a, Got2, Ppara, Gper1, Cyp2w1, Dnm1, Rorc, Pon1, Arhgap32, Pcyt1a, Sprr2i,
Apoc2, Ugt1a2, Snx12, Gpr31b, Ugt1a7c, Bpifb3, Jchain, Dennd1c, Ulbp1, Bpifb1, Anxa7, Sh3glb1, Wipi2, Zfyve9, Plin1, Spart, Pgr, Ear1, Lipc, Or6e1, Snx24, Wdfy1, Bpifa1, Adgrb1, Zfyve26,
Defb13, Scp2, Tspo2, H2bc21, Dab2ip, Pigt, Scgb1b20, Atp5po, Gstm7, Pacsin2, Cd55b, Irgm2, Defb3, Tex2, Sprr2a3, Iapp, Rnase2b, Gsdme, C2cd5, Ticam2, Atp13a2, Dmbt1, Tlr4, Fitm1, Igf2r,
Ankfy1, Oc90, Mtss1, Scgb1b12, Osbpl9, Bad, Fermt3, Flii, Syt8, Crabp1, Phlda1, Lcn5, Esyt2, Spata18, Aldh1a2, Arhgap35, Lyn, Tirap, Rbp7, Cyp4f40, Anxa8, Ppt1, Smpd3, Kcnj1, Plcd1,
Epb41, Insr, Jag1, Npc1, Ceacam2, Gpr141b, Tulp3, Npc1l1, Pigu, Rora, Nr1h4, Osbpl6, Dgkb, Lancl2, Fcho2, Coq9, Slc22a2, Camp, Gle1, Serpina6, Ffar1, Arhgap26, Nup35, Slc9a1, Arhgdia,
Unc13c, Rtn4, Hip1r, Apol11a, Iqgap2, Syp, Apoc1, Syt5, Fis1, Fabp2, Epn3, Sptbn2, Anxa9, Acot12, Bpifa5, Rela, Arap3, Pard3, Iqgap1, Snx18, Snx14, Plekhb2, Rag2, Atp1a2, Fundc2,
Vnn1, Spon2, Sgip1, Cd300lf, Acot11, Gramd1a, Ucp1, Rasgrp4, Apol10a, Marcks, Ar, Gsdmc, Exoc7, Cyp26c1, Pla2g5, Hcn1, Rab35, Amer1, Rs1, Apol7b, Apol6, Dysf, Lama1, Ptgds, Cpne8,
Tardbp, Clvs2, Bdh1, Mapkap1, Gramd2a, Scgb1b24, Gbp2b, Sell, Gcdh, Gramd1b, Defb19, Plin3, Ugt1a8, Gsdma3, Syt16, Prr7, Inppl1, Sdcbp2, Psd, Esr1, Hspd1, Rasa4, Mme, Tmem97, Fcgr4,
Acbd3, Cel, Appl1, Hadha, Gpaa1, Baiap3, Actn2, Syt6, Pikfyve, Syt1, P2rx7, Lpar4, Apoh, Arap1, Phlda3, Rph3a, Kcnj2, Bax, Bpifb9a, Cpne1, Nup62cl, Apol9b, Stard6, Rasgrp1, Mvb12b,
Arfip1, Stard4, Gstm1, Casp4, Svil, Gpr155, Stard3, Cd81, Avil, Osbpl2, Igf1, Nme3, Erlin1, Hnf4a, Pla2g4e, Sytl2, Scgb1b19, Clec4e, Cd6, Rasgrp3, Cd1d1, Plaat3, Bin3, Gc, Gpr119,
Selp, Deptor, Nr5a1, Vdac1, Adh4, Pick1, Bbs5, Cln8, Fchsd2, Vps36, Nr3c2, Gsn, Snf8, Osbpl8, Pla2g2c, Dab2, Unc13b, Enthd1, Tmem199, Faah, Amer2, F2, Stard9, Gltpd2, Cyp26a1,
Syt3, Apol8, Scgb1b30, Fabp9, Hsd17b10, Gsdma, F10, Defb8, Atg2a, Akr1b8, Hmgb1, Gbf1, Stoml2, Veph1, Psap, Nfe2l1, Ighm, Pitpnc1, Rcsd1, Fabp3, Gramd1c, Apom, Prom2, Cyp11b1, Osbp2,
Plek2, Alox5ap, Apol7c, Sytl3, Acap2, Dgka, Ugt1a9, Cyp2r1, Rida, Zfyve19, Gpr141, C3, Pla2g4b, Hspa2, Krit1, Sytl5, Crp, Nr5a2, Timd2, Rtn4r, Cavin2, Hip1, Plekha5, Npm1, Bin1,
Hsd3b9, Cpne7, Pla2g7, Bpifb9b, Syt14, Plekha3, Vamp2, Comp, Dbi, Otc, Pitpnm1, Pctp, Syt7, Osbpl7, Gstp1, Cidea, Hmgb2, Map3k1, Nlrp6, Syt9, Amph, Cdipt, Fabp5, Zfyve28, Soat2,
Anxa13, Pex3, Defb5, Pla2g2e, Fabp12, Nr4a1, Slc38a9, Gabarapl1, Crabp2, Opn4, Mfge8, Nr3c1, Gsta1, Tpcn1, Bpifa6, Psd2, Vdr, Acoxl, Ptafr, Snx27, Bpifb5, Sprr2d, Dennd1b, Esrrb, Tln1,
Cideb, Cadps, Stx3, Map1lc3a, Cd300a, Ffar4, Il2, Nme2, Plekha2, Twnk, Irgm1, Tpcn2, Prkci, Clint1, Sptbn4, Fitm2, Cd4, Tecpr1, Rubcn, Rlbp1, Snx4, Appl2, Eci2, Dbil5, Sdcbp,
Nup62, Thy1, Nr2f2, Bpifb4, Fzd7, Ptgdr2, Pirt, Myo1c, Baiap2l2, Dgkk, Sap30l, Pmp2, Insig2, Gpr12, Lamb1, Arfip2, C1qc, Pla2g4c, Acox1, Gsdmc2, Bscl2, Pitpnm2, Ltf, Rpe65, Vil1,
Phlda2, Minar2, Ppard, Paqr8, Atg2b, Pla2g2d, Timd6, Mark1, Bpi, Opa1, S1pr1, Pfn1, Acot7, Zfyve16, Agap1, Rubcnl, Ninj2, Apoe, Hsd11b2, Dapp1, Anxa10, Exoc1, Gstp3, Wdr45b, Scgb1b3,
Myo1b, Ttpa, Rufy4, Commd1, Cpne3, Anxa11, Cpne2, Osbpl5, Syt10, Osbpl10, Cd36, Mag, Esr2, Ptch1, Cav1, Pcyt1b, Plcb2, Or1j21, Rbp4, Prkca, Wipi1, Ltc4s, Akr1c21, Stard13, Raet1d,
Mttp, Fabp7, Smo, Acox3, Defb42, Arhgap44, Sidt1, Stard3nl, Snx11, Bpifb2, Akt1, Cps1, Snca, Sting1, Trpc2, Nme4, Syt11, Manf, Stard10, Clip3, Star, Syt15, Prex1, Epn2, Sh3pxd2a,
Rbp2, Cyp26b1, Id3, Rgr, Fer, Esyt1, Fgd2, Phb2, Prlr, Ugt1a5, Osbpl11, Rnase2a, Ninj1, Numb, Gsdmd, Ybx2, Drosha, Vill, Asap1, Sprr2a1, Mcf2l, Apoa5, Alb, Syt4, Trem2,
Syt2, Cyp4f14, Scarb1, Ear14, Esrra, Trim72, Akr1b10, Pemt, Defb6, Cd55, Gas1, Plcz1, Adap1, Fer1l6, Stard8, Lcn12, Zranb2, Apol10b, Rbp3, Adora2a, Ckmt2, Epdr1, Opn5, Abca1, Snap91,
Gsdma2, Scap, Btk, Hmgcl, Myo1g, Pla2g4f, Pdzd8, Traf2, Scarb2, Eci3, Anxa3, Sftpd, Cln3, Golph3l, Snx13, Plekha8, Defb15, Cibar1, Eea1, Lpar3, Clec4f, Snx19, Unc119b, Rho, Apba1,
Frmpd4, Havcr1, Fabp4, Apoa4, Scgb1b10, Pitpnb, Fchsd1, Snx21, Doc2b, Pla2g1b, Twf2, Tlr1, Stard7, Snap25, Gabarapl2, Chmp2a, Opn3, Syt12, Hspa8, Scgb1b27, Npc2, Snx10, C1qb, Pacsin1, Plekha4,
Bpifa3, Osbpl3, Cd14, Uqcc3, Osbp, Gltp, Hsd11b1, Anxa2, Vdac2, Ghr, Apol7a, Golph3, Ephx1, Twf1, Ldlrap1, Plekhn1, Acbd7, Kcnj3, Hsd3b5, Syt17, Cert1, Map1b, Hsd3b4, Washc2, Snx5,
Insig1, Arl6, Tom1, Dgkg, Laptm4b, Acadvl, Cgas, Mbl2, Nf1, Plekhf1, Prap1, Bpifb6, Picalm, Dgat1, Pclo, Snx9, Mtss2, Rbsn, C1qa, Apoa1, Apoa2, Adap2, Paqr7, Alox15, Vps13b,
Ncf4, Capg, Pltp, Myof, Gas6, Snx3, Lpar1, F3, Tril, Gsdmc4, Tulp1, Gstp2, Acox2, Sytl4, Pparg, Jph2, Rbp1, Gsta2, Defb21, Mvb12a, Stard5, Micall1, Defb7, Dab1, Map1lc3b,
Soat1, Dlc1, Rnf34, Ogt, Nsfl1c, Defb4, Cptp, Axl, Gpr183, Esrrg, Lpl, Osbpl1a, Fyb1, Cyth3, Apoc3, Arhgap9, Gsta5, Kcnq1, Adh7, Unc13a, Pnpla3, Cpne4, Arap2, Fermt2, Zfyve1,
Sphk1, Rapgef6, Anxa6, Igtp, Frmpd2, Apol7e, Lrat, Psmb4, Rapgef2, Cln6, Gsta3, Gap43, Fabp1, Timd4, Sult2b1, Plekha1, Hsd3b1, Aldob, Plcb1, Tpp1, Pla2g10, Gab2, Fabp6, Adgrg1, Atp1a1,
Rxra, Cyp4a14, Kif16b, Racgap1, Apob, Bpifa2, Ly96, Unc119, Dnm2, Acbd6, Gbp2, Sestd1, Scin, Blnk, Cplx1, Snx20, Sh3gl2, Sprr2e, Apod, Rara, Adh5, Apold1, Cyp3a13, Anxa1, Obscn,
Pacsin3, Clvs1, Ugt1a1, Dpep1, Esyt3, Tmem175, Acbd5, Sh3pxd2b, Tiam1, Rasa2, Cpne9, Defb34, Gsdmc3, Tnr, Syt13, Ear6, Cerkl, Lamc1, Hsd17b1, Carmil2, Ear10, Cpne5, Mbl1
